Human alphaherpesvirus 2 ribonucleotide reductase subunit 2 (gene: UL40)
Homo sapiens, Enrichr library Virus-Host PPI P-HIPSTer 2020

Set type: human proteins that interact, or are predicted to interact, with a virus or viral protein
Resource: http://phipster.org/

Genes (24):
APP, ATM, BAG3, BRCA1, CTNNB1, CUL3, EP300, ESR1, GRB2, HSPA4, QKI, RRM2, RRM2B, SFN, SRC, STAT1, STAT3, TRIM28, YWHAB, YWHAE, YWHAG, YWHAH, YWHAQ, YWHAZ
